regulation of cellular hyperosmotic salinity response
Arabidopsis thaliana, Gene Ontology annotations

Any process that modulates the frequency, rate or extent of cellular hyperosmotic salinity response.

Identifier: GO:1900069
Synonyms: regulation of cellular response to hyperosmotic salt stress
Parent terms: is a regulation of cellular response to osmotic stress; is a regulation of response to salt stress
Regulates: regulates cellular hyperosmotic salinity response
Child terms with annotated genes: negative regulation of cellular hyperosmotic salinity response (1)
Aspect: biological process
Evidence codes: IEA electronic annotation; IMP mutant phenotype

Genes annotated directly (3):
- KEA2 (K+ efflux antiporter 2): acts upstream of positive effect, IMP (occurs in PO:0009005) PMID:27528686 | involved in, IEA
- KEA1 (K+ efflux antiporter 1): acts upstream of positive effect, IMP (occurs in PO:0009005) PMID:27528686 | involved in, IEA
- KEA3 (K+ efflux antiporter 3): acts upstream of positive effect, IMP (occurs in PO:0009005) PMID:27528686

Further genes annotated to more specific terms (1):
- RAS1 (RESPONSE TO ABA AND SALT 1)
